# L-threonylcarbamoyladenylate synthase activity

Organism: Drosophila melanogaster
Source: Gene Ontology annotations
Aspect: molecular function
Evidence codes: IBA biological aspect of ancestor; IEA electronic annotation; ISS sequence or structural similarity

Catalysis of the reaction: L-threonine + hydrogencarbonate + ATP = L-threonylcarbamoyladenylate + diphosphate + H2O.

Genes annotated directly (1):
- Tcs1 (Threonyl-carbamoyl synthesis 1): enables, IEA; ISS; IBA

Identifier: GO:0061710
Parent terms: is a nucleotidyltransferase activity
